KCNJ9 (Homo sapiens): relations recorded in curated interaction databases

KCNJ9 interacts with ADRB2 (HPRD) [PMID 12297500]; DRD2 (HPRD) [PMID 12297500]; DRD4 (BioGRID/HPRD) [PMID 12297500]; KCNJ3 (HPRD) [PMID 12297500]; KCNJ5 (HPRD) [PMID 12297500]; KCNJ6 (BioGRID/HPRD) [PMID 10956667, 12297500]; RNF123 (BioGRID) [PMID 29676528]; TMEM201 (IntAct/BioGRID) [PMID 32296183].